Organism: Danio rerio
Source: Gene Ontology annotations
Aspect: biological process
Evidence codes: IMP mutant phenotype

Genes annotated directly (1):
- ewsr1a (EWS RNA binding protein 1a): acts upstream of or within, IMP PMID:25617839

GO term: regulation of chondrocyte hypertrophy
Any process that modulates the frequency, rate or extent of chondrocyte hypertrophy.
Identifier: GO:1903041
Parent terms: is a regulation of cell growth; is a regulation of developmental growth; is a regulation of chondrocyte development
Regulates: regulates chondrocyte hypertrophy
